Nucleotide-binding Oligomerization Domain (NOD) pathway
Homo sapiens, miEAA, miRPathDB WikiPathways mature

microRNAs (10):
hsa-miR-101-3p, hsa-miR-139-5p, hsa-miR-200b-3p, hsa-miR-200c-3p, hsa-miR-223-3p, hsa-miR-224-5p, hsa-miR-23a-3p, hsa-miR-34a-5p, hsa-miR-582-5p, hsa-miR-887-3p
